Collagen formation
Homo sapiens, miEAA, miRPathDB Reactome mature

microRNAs (7):
hsa-miR-767-5p, hsa-miR-29b-3p, hsa-miR-29a-3p, hsa-miR-124-3p, hsa-miR-29b-1-5p, hsa-miR-143-3p, hsa-miR-29c-3p
